nuclear membrane organization
Macaca mulatta, Gene Ontology annotations

A process that is carried out at the cellular level which results in the assembly, arrangement of constituent parts, or disassembly of the nuclear inner or outer membrane.

Identifier: GO:0071763
Synonyms: nuclear membrane organisation
Parent terms: is a membrane organization; part of nuclear envelope organization
Child terms with annotated genes: nuclear fragmentation involved in apoptotic nuclear change (1); nuclear membrane reassembly (19); nuclear membrane disassembly (6); nuclear inner membrane organization (1); mitotic nuclear membrane organization (3)
Aspect: biological process
Evidence codes: IBA biological aspect of ancestor; IEA electronic annotation

Genes annotated directly (2):
- NEMP1 (nuclear envelope integral membrane protein 1): involved in, IEA
- EMD (emerin): involved in, IEA

Genes annotated directly: involved in, IBA (5):
- C15H9orf78 (chromosome 15 C9orf78 homolog)
- TMEM33 (transmembrane protein 33)
- TMEM43 (transmembrane protein 43)
- TOR1AIP1 (torsin 1A interacting protein 1)
- TOR1B (torsin family 1 member B)

Further genes annotated to more specific terms (27):
- A0A1D5QK65
- A0A5F8A6J7
- AKAP8L (A-kinase anchoring protein 8 like)
- ANKLE2 (ankyrin repeat and LEM domain containing 2)
- BROX (BRO1 domain and CAAX motif containing)
- CDK1 (cyclin dependent kinase 1)
- CHMP1B (charged multivesicular body protein 1B)
- CHMP2A (charged multivesicular body protein 2A)
- CHMP2B (charged multivesicular body protein 2B)
- CHMP3 (charged multivesicular body protein 3)
- CHMP4A (charged multivesicular body protein 4A)
- CHMP4B (charged multivesicular body protein 4B)
- CHMP4C (charged multivesicular body protein 4C)
- CHMP5 (charged multivesicular body protein 5)
- CHMP6 (charged multivesicular body protein 6)
- CHMP7 (charged multivesicular body protein 7)
- DCTN1 (dynactin subunit 1)
- GPER1 (G protein-coupled estrogen receptor 1)
- LEMD2 (LEM domain nuclear envelope protein 2)
- LEMD3 (LEM domain containing 3)
- PADI4 (peptidyl arginine deiminase 4)
- PRKCA (protein kinase C alpha)
- PRKCB (protein kinase C beta)
- REEP4 (receptor accessory protein 4)
- SPAST (spastin)
- TARDBP (TAR DNA binding protein)
- TM9SF1 (transmembrane 9 superfamily member 1)
